microRNA set: Tns3
Species: Mus musculus
Database: miEAA, miRTarBase mature

microRNAs (7):
- mmu-miR-124-3p
- mmu-miR-329-3p
- mmu-miR-362-3p
- mmu-miR-466i-3p
- mmu-miR-486a-5p
- mmu-miR-486b-5p
- mmu-miR-582-5p
